Set: Medullary reticular nucleus, dorsal part
Species: Mus musculus (genes given as human orthologs)
Database: Harmonizome dataset Allen Brain Atlas Adult Mouse Brain Tissue Gene Expression Profiles
Set type: tissue
Association: gene-tissue associations by differential expression of gene across tissues
Measurement: gene expression by in situ hybridization

High expression (688):
OR51I2, GABRA2, PRKD1, HOXC6, HIKESHI, NT5DC1, KIF6, SMARCA2, SH2D4A, IL21R, ANGPTL6, HOXB6, RAB32, TYMS, MAT1A, RARRES1, ELMOD2, OR6B1, NOD1, LOC100129361, JAKMIP2, ST6GALNAC1, TECR, LSM1, CCDC102A,
MOS, UBTD1, FBXO7, STPG3, GNE, CCDC68, TJAP1, COMMD9, ADAM32, SHB, FTH1, RNF168, GHRH, EPHX3, GSC, SHROOM2, EPS8L1, ADAM9, CBLIF, LRRC3C, DMRT3, GFOD2, UNCX, GMNN, ITGB1BP2,
GLIS2, HOXB2, HJURP, ITGAX, MTO1, FAM171A2, C18ORF21, CPN2, ZBTB1, SLC60A2, REPS1, LPCAT2, MPP1, HOXA2, NEUROG3, SLC6A16, ESPNL, STIL, TRPV6, BCOR, HOXB5, SLC11A2, TMEM231, GADD45B, PHF21A,
OLR1, DCAF15, DMXL1, ZFP2, ITPR2, RGS10, SIT1, TAS2R46, GPR108, INSR, BPIFB4, ZUP1, PRICKLE3, ZNRF2, IFFO1, PAIP1, QTRT2, TXLNG, PAQR3, CORO6, ECI2, PTRHD1, PIGX, ATP23, RYR2,
THOC7, GFUS, KAT2B, YWHAZ, PIGB, AGTRAP, PGAP3, LSM3, MIDEAS, DTWD2, GPX5, GALNT12, PIK3CG, SALL2, EIF4B, TAF1B, CIMAP2, MME, PIGO, LYZL6, DYNLT2B, DHDDS, LSP1, ARL6IP6, GOLT1A,
MRPS10, SLC34A1, PAX8, TAS1R3, ASB12, RHOF, SPATA9, IFT122, PKD1L3, PAX7, ANKRD12, OSBPL1A, MVB12B, CLEC4F, TNNI1, BCL2A1, RASSF4, NAT10, ZC3HAV1L, POGLUT1, ARL4C, SGCA, DNMT3A, PDZK1, FBXO24,
TMPRSS5, ZFP1, NUBP1, PLA2G2D, XKR9, S100A5, INTS6L, TLK2, ALDH3B1, OR5A1, TRIM72, HMGCLL1, LRIG2, AANAT, PMS2, SH2D1A, ADRA2C, DOK3, TRPM1, SEC14L4, FARSA, MROH6, KCNJ1, ASTE1, RTP1,
PKMYT1, PPHLN1, C1QTNF12, KLHL40, LMAN2, ANGPTL2, ABCF2, OSER1, RHBDD1, BTBD16, OCIAD1, MCF2, GABPB1, CDCP2, P2RX5, NBEAL2, ZNF444, VWA2, NKRF, CREB3L2, FOXD2, STBD1, SART1, HTRA4, ACBD3,
SCFD1, PCDHB3, TLR5, C5orf47, TCF7L1, GLYR1, CCR5, CFAP299, UGT8, ARHGEF40, OR13G1, CDNF, IHH, ASIC5, ZCCHC24, SMCO2, PAPLN, KIAA2013, SPIN4, CHRNB1, FAM151B, CD22, MTF2, OR11A1, TOR1AIP1,
CAPN7, SZT2, PRRG2, PNKD, ZNF280C, KMT2B, BCL2L15, JAG2, CCDC121, RBP2, SMIM19, ELOVL2, CENPL, MMRN2, TBC1D2, LRRC75B, TYW2, FLT4, HMX1, PNPLA1, ACR, CCNA2, SLC25A10, GLDN, MRPL10,
ASPG, CSNK1G3, GPR157, PABPC4L, POFUT4, SIGLEC8, VIP, FBXO5, UNC5B, CCKAR, IL17D, ARAP3, PCDHB2, ZNF511, SLC35G1, DEF6, TIMM23, MARS1, PHRF1, CNOT11, POLM, ZCCHC8, RBM41, RBMS1, FASTKD1,
RPL37, NPHP3, SLC15A5, SCN4A, NAA10, OAS2, OSBPL7, MYO1G, PCDHA4, CDKN2AIP, ZNF559-ZNF177, KLHL21, CCDC174, SCAND1, RGSL1, ATF3, SMCR8, TMEM65, SLC5A2, TUBE1, ZNF707, PTPRCAP, TMEM267, KCNK18, ZNF519,
SMIM20, BICDL1, TFDP2, SLC44A2, NMU, NAF1, NCCRP1, ELOA, CCDC186, STAB2, TMEM25, CPVL, ZNHIT1, PBRM1, FNDC7, R3HDML, WDR89, LOC100130301, VPS37A, WDR81, POC5, CNTNAP1, EPHB2, MRM3, DIPK1A,
PGP, AKAP7, EP400, NAT9, TIRAP, LETM2, AP1AR, GOLT1B, FBXW2, DDIT4, PNPLA5, CYP2R1, HACD1, TSC1, STAM, ALMS1, CABP2, IQCF5, LOC390937, NCDN, DNAJC8, DDX27, CALU, ARID1A, VARS2,
RNF157, CLDND2, NOXRED1, SLC44A1, LLGL1, AEN, HAGHL, MBNL1, ADAMTS14, CCR2, ICAM1, MVB12A, SLCO1A2, RMND5A, MPZ, CBY2, CSRP2, DCUN1D4, PRELID3A, FBXO46, COX11, ADAM7, ZNF8, RRM1, GPR183,
LRRIQ3, PPEF1, CLEC10A, KCNQ2, TUBD1, XPA, CAMTA1, OR51S1, PTRH1, MFSD8, ADAMTS5, UGT2A3, VEPH1, GLB1L, NMRAL1, ABTB1, F2RL2, TIMM21, OAS3, TMEM126B, POLR2F, BRICD5, OCEL1, ZNF764, GGN,
LOC101928220, LIPE, EHMT2, TM2D1, VPS41, USP31, NR1H2, UBQLN2, ASXL2, CRYBB3, CPNE1, E2F4, BATF2, H2AZ1, VWCE, TMEM86B, EBNA1BP2, GUCD1, ACAD9, TMEM273, BPNT1, CDX2, GREB1, FNBP4, DUSP28,
PEX10, CMPK2, HOXC4, PARD6A, TGM6, HIBCH, PSMA7, MCC, PKP1, PLA2G4D, FKBP2, ICAM4, PILRA, BBIP1, SMG7, PPP4R1, CAMSAP3, CBX1, SLC40A1, RPAP1, ERMARD, ING5, ENTPD2, TNFRSF10A, TIGD4,
UBE2R2, MSH2, ADGRE5, IL12RB1, NINJ1, LATS1, ANKRD60, CELSR2, ZNF24, FNDC11, METTL24, CHRNA1, ANKRD27, TMEM80, ADAMTS3, RO60, LIMK2, MRPS6, NUP62, LITAF, SCRN3, E2F2, SDF4, LIPT2, FKTN,
TC2N, ST13, SH3BGRL, RPRD2, TCEANC2, C8orf58, CCL1, TTC33, HMGCL, ASB6, TK1, TSEN54, RND1, KBTBD11, SLC43A3, SEPTIN14, KRT76, EAF1, PLXDC1, SP7, BUB1B, GFI1, GHSR, ATG14, SIAH3,
LYSMD1, NXNL2, CLN8, RPS19BP1, ABCD1, LRP12, MEN1, CYP26B1, NCS1, NYNRIN, STK31, RNF223, TYW5, SURF1, CITED2, ADGRG3, HNF1B, PNCK, NDC80, SLC27A2, COQ3, S100A13, TBC1D31, PMS1, NDUFA12,
ZNF654, ZNF212, AR, TASL, ARHGEF10, IQCB1, CHPF, HAUS2, MLXIP, C1orf216, ZNF780B, HTRA2, OTUD6B, KBTBD3, ADAD2, NT5C1B, ACSL5, ARHGEF12, SMAD6, TUBB4A, TRAPPC2L, METTL5, USP53, ADGRV1, PIKFYVE,
CITED1, TRIM35, OPN4, TEFM, NOXA1, GRK2, IMP3, GPR152, SERTAD1, KCNQ4, MPC1, PHLDA2, GFRA4, LIN28A, SLC4A8, PLEKHN1, TRADD, NFATC4, ASGR1, EPC2, ENGASE, DYTN, KNOP1, CDH3, SSPOP,
BLVRA, BABAM2, CYBC1, PSTK, PYGO2, PHKG1, ZNF711, ARB2A, PYCR1, NAPEPLD, CATSPER2, KPNA7, THG1L, ING1, CIDEC, ITSN2, MARF1, NCOA7, SACK1F, RIGI, ORC1, SIAH2, FNDC3A, TREX2, RSAD1,
PSTPIP2, CYP4F8, GARIN2, SPATC1L, FFAR4, HSD17B1, BICD2, RPP30, RALBP1, STX6, LIG1, TNFRSF1A, CHMP3, MTDH, HNRNPH2, ENO3, EPC1, GIMAP8, CCDC47, TBC1D5, FAM169A, PHF8, ASIC1, FMO3, ZGRF1,
HPD, CD84, PLK1, ZNF326, TCERG1L, UCN3, PFKFB3, CCR7, F11, KRT73, ASAH2, HK2, CAPN5, TIPRL, C2CD4A, DNMT3B, FUCA2, INCENP, HS6ST1, POLR1B, FILIP1L, LDAH, ANKS6, SPDYA, MVD,
SFMBT2, AVIL, KDM3B, G0S2, SPICE1, PDCD1LG2, NUDT15, HAS3, ATXN7, DOP1B, CARF, SPRY4, HLA-A, P2RY2, MAGEA10, PAK4, SERTAD2, SLC25A25, DDX10, TTC3, PCSK7, MMP2, PCDHA12, RNASEH2B, PHEX,
CDCA8, FANCM, SCAMP3, GUCY2D, FDXR, SETD1A, AMN, SUCNR1, PLCD4, TAF1C, NCAPD2, SLC31A2, PRR18

Low expression (686):
CNOT6L, ECT2, MDFI, PRR14, FERMT2, MCRIP1, MTMR10, LLGL2, VPS52, GAST, LXN, ZHX2, METTL22, TWF2, FERRY3, SAYSD1, VMA22, DGKG, CHAC2, CDC42EP2, ALDH3A2, CCN5, ZNF644, HSD17B10, USP46,
SLC25A42, PSMD3, CYBB, APPL2, TBC1D32, EXOSC7, COTL1, ANKRD23, UBE2A, CNPY4, WWTR1, TMEM161B, WIPF1, SLC38A10, ATG13, ALDH6A1, FERMT1, ANAPC16, PLOD2, SUCO, NEDD8, NDUFS4, SPCS1, CES4A, DYNLRB2,
METTL8, PRKRIP1, TOMM6, EGFL7, LACC1, MATN4, SLC25A35, MAF1, OR52I2, SYNGR1, CYC1, SULF2, DLGAP4, IVNS1ABP, TEX38, RTCB, RHOBTB2, MRPL27, KATNAL1, UBE2H, BLVRB, GMEB1, SELL, OPLAH, VPS26A,
CASP7, SLTM, TAPBPL, NIM1K, TMCO6, MAU2, PRDM9, TXNDC11, TOM1, ATXN7L1, ROPN1L, LMBRD1, FMO1, MADD, P4HA1, DOLPP1, CALHM2, PADI6, NDUFAF3, SDHC, RPL13, KBTBD7, NME7, PKM, LIMA1,
KRI1, API5, RNASEK, VCF1, CCNG1, TAGAP, TAFA3, PACSIN1, CUL7, SLC30A8, OXCT1, ADNP2, NME4, RPRM, SLC66A2, KBTBD2, SLC26A11, GFOD1, RNF24, BBS9, BANK1, MICAL1, UCP2, MND1, ITM2B,
C7orf25, SLC6A19, DVL1, PMM2, MLF2, PPRC1, DNAH5, LRRC3B, NRARP, RPS15, ING2, EGLN2, YIPF5, KCTD17, INPP1, CTDSPL2, BBS4, WDR26, TPD52, PTPRN2, TEX13A, TRAF4, DERA, PXDN, AEBP1,
ATAD1, AUP1, RAG2, ST6GAL2, ZNF180, PCOLCE, INMT, MPPED2, HSPA4, SAMD5, ZNF354A, MTIF2, PSMB10, ZFPM2, MCFD2, MIOX, BAP1, RTL6, SSR3, ZXDC, ANXA13, ILK, SPMAP1, MTFR1L, WDR86,
DNAJC4, TSNAX, AGR3, COMMD3, NCOA3, TMEM177, ZNF280D, ERP44, MMRN1, DOHH, TRAPPC14, SELENOW, TRPC3, SLAMF6, KCNK10, NECTIN2, SPATS2, SLC39A1, RAD54L, IFT38, ACAT1, TUSC1, EIF2S1, ZNF346, CDK2AP2,
WDR5, ZNF565, RIPK2, SAR1A, MYG1, BLK, APIP, DERL1, FUNDC2, NPEPPS, ARCN1, MICOS10, TRAFD1, MAPK4, TARS1, PAPSS2, ZPR1, PCMTD2, NCK2, CD63, MAST3, LYSMD4, GOLGA2, TRPT1, ARID3B,
CD3G, DCAF12, ATP6V1F, TMED7, MFSD11, CCDC39, ICOS, CMPK1, A3GALT2, SPRED1, ADIPOQ, VPS28, CD53, NLGN3, NME3, SNRNP70, DYM, SUZ12, RPL11, IL4, STX5, CBY1, CFB, CCNJ, UPB1,
EPCAM, STAT6, TMEM183A, LECT2, ANKMY2, ADPGK, NUDT1, CMSS1, TUBGCP5, PSMG3, PRR12, R3HDM2, PARD3B, TRMT44, BTBD6, EXOC3, TNFRSF17, ZFP28, SMPD4, NR2C2, NADSYN1, FIBIN, GARIN1B, SPATA2, CTSC,
ZFAND6, SETX, SLC16A13, SQLE, PTX4, RNASE1, MEGF6, FLAD1, COMT, LSR, SENP6, ETFBKMT, NLRP5, FCRLA, HRAS, C10orf53, EEF1G, GASK1B, TP53RK, CILK1, RIPK3, MED27, VANGL1, COG2, CABP5,
SNAI1, LBH, PCBP4, TMEM237, MMADHC, SEC14L3, POLR1G, ACP2, PANK1, RPL22, VMAC, NUCKS1, GTF2H1, FOXC1, KCNMB4, BNIP2, CFL1, CENPM, EEF1B2, RPS3, ANKRD52, ARHGEF26, NAT8B, MAPK9, ACTG1,
PHYKPL, SLC7A1, AS3MT, EVC, UBE2K, ACADVL, SHANK2, AQP3, ACE, RFC3, CHCHD5, PRKD3, SLIT3, MRPL35, MIX23, EIF4E2, ZNF551, EDEM3, KDM5B, TMEM82, HERC1, IER3IP1, LDB1, ERCC8, FAH,
SLC51B, YIPF3, CCDC28A, PHF13, SERPINA1, PTGS2, CHAF1A, NUDC, LARP1, SETDB1, EMSY, C17orf58, MACROH2A1, ZNF275, TMBIM6, GPR142, RSBN1, OAF, RAB24, ALAS1, HACL2, CKAP4, XPO1, TMPRSS11D, RPL3L,
IGF2BP1, CXCL12, PACRGL, TFCP2L1, SLC34A3, FRMPD4, TAOK1, CDIPT, LURAP1, BORCS7, ECI1, SLC9A5, KANSL1, RCN3, NNMT, NCBP3, RNF14, SNX15, WWP2, ARAF, WLS, RNH1, RHBDL1, NONO, SPAM1,
CNOT10, AGFG1, CYP3A5, AMN1, CSNK1E, ACAD8, PHF23, RANBP9, SDCCAG8, ABHD14B, UQCRC2, ETF1, XYLT2, ALDH18A1, WBP4, FBXW4, DPH6, ARHGAP20, FBXO8, TRIM55, MED29, TMEM132A, EMC3, PPIL6, GNPAT,
CCDC171, MTMR9, PIK3C2G, POU2AF1, CMTR1, PAQR5, PLEK2, TTPA, BCL2L2, PLPPR1, UBQLNL, TRPM6, IFT56, SPP2, LIN37, MAD2L1BP, PLTP, TNFSF4, CRIP3, PLIN5, GAPVD1, SLC50A1, CLSTN3, C11orf96, EGFL8,
GPS1, MYOD1, DHRS7B, NAGPA, TTC16, STARD7, TMEM204, HNRNPU, OVCH2, EXOC7, TACC3, CUL1, MGAT1, BAIAP2, SNTG2, ADAMTS8, APOLD1, XRCC4, MED7, CD79A, MAGT1, FXYD1, SLC6A20, CAMSAP2, SLC25A27,
PSME1, ANKRD42, POMGNT1, TSPAN10, RNF121, DNAI4, LHFPL6, GRAMD1A, ZNF397, GSX2, RAC3, IRF5, TMEM164, TMEM119, DYNC1LI1, RPS21, EIF3C, SYTL4, HDC, FBLIM1, RETREG2, CCNK, RIBC2, LEMD2, MRPS31,
LMBR1, CAPN9, RDH5, MRPL17, MICAL2, EXT2, DCAF13, SHMT1, GRAP2, SDS, CLTRN, TMA7, CYB561, TAS2R10, GARNL3, NUBP2, ST18, GAMT, ZNF496, FAM50A, FZD4, CCR8, TMEM168, FCER1A, TM9SF3,
C12orf57, SH3BP2, SENP3, CTSA, MCCC2, ZFP42, C20orf96, RAB6A, CPA3, FGD5, RAPGEF5, CTNS, HOOK2, RIN1, DNAJB11, CMKLR2, CDPF1, CYB561D2, BSX, PDZD11, TMEM154, SLC25A19, PCDHGA6, ARMCX2, PDX1,
CLDN10, TMTC2, IL34, ACOX1, OSBPL2, SBDS, TIAM1, HAUS5, SULT1C2, MPHOSPH6, TEX9, VPS37D, TMEM127, DHX32, ESYT2, APOF, TTBK1, SEC63, PIK3C2A, SKIC8, BANP, PECR, ELMO2, CHLSN, GABRA1,
HOOK1, DAPK2, ACSS3, SH3D19, POLL, CA13, CDHR2, TSPAN33, CFP, SH3RF2, MYPN, TRAM1, PUS10, AFF1, CRIP1, CNOT8, APEX2, MRPS16, KLHL3, REG1A, USE1, FSHR, RNASE2, ATF7IP2, CLMN,
PDCD6, GGCT, LRP1, NR2F1, LPO, UNKL, EPM2AIP1, SAXO5, MOGAT2, ZNF410, GUCY2F, RAC1, TEPSIN, RHOT2, APH1B, SLC16A9, FNDC8, COL8A2, DDX31, DYNC2LI1, ATP11B, CHPF2, KLHL20, NMRK1, FLVCR1,
DAXX, SLC39A7, PEX3, TBCK, SPATA6, ZNF471, SAP30BP, MTTP, RNF10, COX7A2, NHLRC2, KRT24, PPM1M, MSL1, WBP1, WFIKKN2, CIMIP4, SDK2, PROX1, RING1, DLG3, CCNL1, VKORC1, SIPA1L1, SLC7A7,
ACER3, SPNS3, FBXW11, CREG1, FKBP1A, ANAPC4, ZNF648, BARX2, UXS1, ALG9, MLIP, LDHC, ACVR2A, EFCAB11, RPA3, CHCHD3, MMP12, CFAP418, FBXO45, DDX39A, KRAS, SLC46A3, MRPL16, BTBD7, MAN1A2,
METAP1D, GSTO2, CA4, RBPMS2, TRIM8, PIANP, DHX30, ARFGAP3, RIPOR1, GRK6, CYP17A1
